negative regulation of endothelial cell apoptotic process
Rattus norvegicus, Gene Ontology annotations

Any process that stops, prevents or reduces the frequency, rate or extent of endothelial cell apoptotic process.

Identifier: GO:2000352
Synonyms: negative regulation of apoptosis of endothelial cells; negative regulation of endothelial cell programmed cell death by apoptosis; negative regulation of killing of endothelial cells; negative regulation of programmed cell death of endothelial cells by apoptosis; negative regulation of programmed cell death, endothelial cells
Parent terms: is a negative regulation of apoptotic process; is a regulation of endothelial cell apoptotic process
Regulates: negatively regulates endothelial cell apoptotic process
Aspect: biological process
Evidence codes: IDA direct assay; IEA electronic annotation; IMP mutant phenotype; ISO sequence orthology; ISS sequence or structural similarity

Genes annotated directly (12):
- Cdh5 (cadherin 5): acts upstream of, ISO
- Gas6 (growth arrest specific 6): involved in, ISS; IEA; ISO
- Abl2 (ABL proto-oncogene 2, non-receptor tyrosine kinase): acts upstream of or within, ISO | involved in, IEA
- Mir126b (microRNA 126b): involved in, IDA PMID:31002170
- Itgb3 (integrin subunit beta 3): involved in, IMP PMID:9585425
- Mir126a (microRNA 126a): involved in, IDA PMID:31999938; ISO
- Tmem215 (transmembrane protein 215): acts upstream of or within, ISO
- Angptl4 (angiopoietin-like 4): acts upstream of or within, ISO
- Tert (telomerase reverse transcriptase): involved in, IDA PMID:23013219
- Braf (B-Raf proto-oncogene, serine/threonine kinase): acts upstream of or within, ISO
- Abl1 (ABL proto-oncogene 1, non-receptor tyrosine kinase): acts upstream of or within, ISO | involved in, IEA
- Fgf21 (fibroblast growth factor 21): involved in, IMP PMID:22166524

Genes annotated directly: involved in, ISO (14):
- Angpt1 (angiopoietin 1)
- Fga (fibrinogen alpha chain)
- Fgg (fibrinogen gamma chain)
- Gata3 (GATA binding protein 3)
- Icam1 (intercellular adhesion molecule 1)
- Il10 (interleukin 10)
- Il4 (interleukin 4)
- Krit1 (KRIT1, ankyrin repeat containing)
- Mapk7 (mitogen-activated protein kinase 7)
- Mir30b (microRNA 30b)
- Mir30e (microRNA 30e)
- Pdpk1 (3-phosphoinositide dependent protein kinase-1)
- Serpine1 (serpin family E member 1)
- Tek (TEK receptor tyrosine kinase)

Genes annotated directly: involved in, IEA; ISO (7):
Fgb, Gata2, Il13, Nfe2l2, Pak4, Tnfaip3, Tnip2

Genes annotated directly: involved in, ISS; ISO (4):
- Ramp2 (receptor activity modifying protein 2)
- Kdr (kinase insert domain receptor)
- Scg2 (secretogranin II)
- Sema5a (semaphorin 5A)

Shown not to apply (2):
- Il10 : involved in, ISO
- Il11 (interleukin 11): involved in, ISO
